NCF4-AS1
Homo sapiens, Enrichr library lncHUB lncRNA Co-Expression

Set type: genes whose expression correlates most with the named gene across public RNA-seq samples
Resource: https://amp.pharm.mssm.edu/lnchub/

Genes (100):
ADGRE2 AKNA ARHGAP25 ARHGAP30 ARHGAP9 ARL11 ATG16L2 BIN2 BTK C11orf21 C16orf54 CD180 CD300C CD300LF CD33 CD37 CD53 CFP CORO1A CSF2RB CYTH4 DOCK2 DOK2 DOK3 DPEP2
FAM78A FERMT3 FES FLI1 FMNL1 FUT7 GAB3 GMIP GPSM3 HCLS1 HCST HSH2D ICAM3 IKZF1 IL12RB1 INPP5D ITGAL ITGB2 JAK3 LAIR1 LAPTM5 LAT2 LCP1 LCP2 LST1
LYL1 MAP4K1 MFNG MILR1 MYO1F MYO1G NCF1 NCF4 NCKAP1L NFAM1 NRROS P2RY8 PARVG PIK3CD PIK3CG PIK3R5 PIK3R6 PLCB2 PLEK PRAM1 PSTPIP1 PTPN6 PTPN7 PTPRC RAC2
RASAL3 RASGRP2 RASGRP4 RASSF1 RELT RGS18 RGS19 RHOG RNF166 S1PR4 SASH3 SELPLG SIGLEC14 SIPA1 SIRPB2 SNX20 SPI1 SPN TIPE2 TMC8 TSPAN32 VAV1 WAS WDFY4 WNT8B
